Set: PMC3578301 F4
Species: Homo sapiens
Database: Enrichr library PFOCR Pathways 2023
Study: PMC3578301
Set type: genes read from a pathway figure of a published paper
Resource: https://pfocr.wikipathways.org/

Genes (11):
NOTCH3 FOXP3 JAG2 IL4 JAG1 IFNG NOTCH4 NOTCH1 RORA NOTCH2 GATA3
